CS
Homo sapiens, miEAA, miRTarBase mature

microRNAs (45):
hsa-let-7a-3p, hsa-let-7a-5p, hsa-let-7b-5p, hsa-miR-122-5p, hsa-miR-1237-5p, hsa-miR-155-5p, hsa-miR-183-5p, hsa-miR-193b-3p, hsa-miR-200a-5p, hsa-miR-200b-5p, hsa-miR-214-3p, hsa-miR-28-5p, hsa-miR-324-5p, hsa-miR-3619-5p, hsa-miR-365a-3p, hsa-miR-365b-3p, hsa-miR-4290, hsa-miR-4323, hsa-miR-4426, hsa-miR-4433a-3p, hsa-miR-4433b-3p, hsa-miR-4443, hsa-miR-4488, hsa-miR-4514, hsa-miR-4647,
hsa-miR-4662b, hsa-miR-4690-3p, hsa-miR-4692, hsa-miR-4697-5p, hsa-miR-4712-5p, hsa-miR-4722-5p, hsa-miR-5685, hsa-miR-6165, hsa-miR-6515-5p, hsa-miR-6808-5p, hsa-miR-6846-5p, hsa-miR-6848-5p, hsa-miR-6893-5p, hsa-miR-6894-5p, hsa-miR-7154-3p, hsa-miR-761, hsa-miR-765, hsa-miR-766-5p, hsa-miR-770-5p, hsa-miR-940
